# SK-MEL-2

Organism: Homo sapiens
Source: Harmonizome dataset GDSC Cell Line Gene Expression Profiles
Set type: cell line
Association: gene-cell line associations by differential expression of gene across cell lines
Measurement: gene expression by microarray

High expression (226):
TRIM48, ST13, STX7, ANKS1A, NAGA, LUZP4, FYCO1, GNPTAB, BMX, RANBP10, RGS20, FMO4, LAMP2, PDE3B, ARMCX5, CSF2RA, EIF1B, MAGEC2, CPQ, RLBP1, TMEM255A, STK10, CRTAP, ST3GAL6, BCAS3,
PLEKHO2, SPATA2, CGGBP1, GLT8D1, SLC25A17, GPR137B, NPL, MYEF2, CA8, PARP8, MPDZ, KCNN2, FBXW11, TMEM92, GOLGA4, G3BP2, KEL, SNU13, PIGH, FCGR2A, FARP2, GBA3, NXF2, ARMC8, DIP2C,
CHL1, SGK3, HIBCH, RDH5, SLC9A6, TIMM8A, KIN, GYG2, VAMP7, SORT1, COMT, PMP2, APOD, CPN1, ASB9, TDRD3, SSX2, LAMTOR5, LRPAP1, SAGE1, ST8SIA1, FXYD5, MOAP1, SNX24, CLCN5,
CRBN, PIR, SPATA6, BIN3, INPP5F, SLC19A2, VPS26C, ZKSCAN1, ANKRD28, CEP63, MXI1, POLDIP3, CITED1, CBR1, FIG4, KAT2B, NLGN1, FER, DELE1, EP300, GSTO1, MCTS1, KANK1, ARHGEF11, ZFYVE26,
DNAJC13, PIK3R3, PMM1, HCG4, TAX1BP1, MELTF, SERPINA5, MYOZ2, MARCHF3, EDNRB, TYW2, ZNF37BP, MYO5A, SLC27A3, SPCS1, EVI5, CAPN3, SLC1A4, CSPG4, ARL8B, GPR143, COL9A1, FGF13, CEACAM1, SKIC3,
AZI2, ITGA7, PLXND1, SCUBE2, SPAG9, FBXL2, TREH, PTTG1IP, POLR2F, SNAP23, MAGEB1, NPAT, CDC16, HPS5, MYL10, KLHL21, ROPN1B, SERPINA3, EMILIN2, NQO2, PEX5L, SEC22B, GEMIN8, MLANA, SSX3,
GAL3ST4, PIGB, IL13RA2, MAGEA8, GPR65, S100B, USP32, XRCC6, HNRNPH2, OSBPL10, BTD, INPP4B, CREBL2, ETV5, MAN1A2, DMXL1, ATP6V1B2, GJB1, HSPA4, LDB3, TPMT, MAP1LC3C, FBXL4, TYR, KCNAB1,
ASAH1, LOC257152, HPS4, MAT1A, SEPTIN4, ANKRD40, USP6NL, IDS, NRP2, RAB17, PCLO, ZNF473, PLP1, AVPI1, EIF3FP2, ADCY1, CHST11, HBP1, RNF13, CPOX, TPST1, TSPAN14, SH3BP5, TEX2, PLD1,
WDR3, GNS, ATP6V0A4, TIMP2, PMEL, STXBP3, SWAP70, ARMCX3, RNF17, PCTP, MARCHF1, TXK, PSEN2, SOX10, OSBPL1A, BBS9, PCMT1, SEMA6A, LONP2, CCL17, OR7E156P, CIAO1, CYP39A1, LGMN, VANGL1,
TRIM33

Low expression (242):
PPIL2, NDUFV1, KDM2A, OTUB1, PRKCA, PPP1CA, ZBTB35, MRPL11, OVOL2, BANF1, CEP72, MCUB, SF3B2, NPFFR1, COX8A, ZDHHC24, MPDU1, PPP1R14B, MKS1, KLHL26, WDR70, PPP6R3, SSRP1, COA4, EIF4A1,
PLAGL1, NUDT15, SDHA, NAA40, CUL5, SKP2, SLC2A6, MEN1, RAD9A, EDNRA, RBM4, PRPF19, DHCR7, ATPAF2, RECQL4, PFN1, SART3, MUS81, THOP1, EXOSC8, SAC3D1, CDC25A, RAD1, H3C7, NRG1,
UQCR10, JPT1, NDUFS8, RFWD3, PPP2R1B, POLD3, PDK1, RAB3GAP1, DARS1, MYBL2, SETD1A, YJU2, NDUFS6, CENPB, TIPIN, BRMS1, GOLPH3, FOSL2, RTN3, MCM6, CD302, HDGF, GABBR2, CHEK2, PELP1,
RCE1, DLAT, VIP, H2AX, FGF18, KCNK15, PARP2, NPR3, PTPN22, P3H4, GANAB, RIPPLY3, PARD3, ENPEP, H2AC4, INHBA, EFNB2, EMC6, TFDP1, SPCS2, SLC35F5, PUS1, RBM4B, FAU, MIS12,
MAP4K2, IRS4, GALNS, CCNF, MRPL49, PHKB, WRAP53, CLPB, MCM4, RFPL1S, GZMA, TACC3, SUSD6, SDHAP1, ATP5MG, RAB27B, DROSHA, STK25, TBX21, PISD, YBX1, PLTP, BCL2L11, BCR, PLCH2,
MYL6, TFCP2, CHST7, CDK5R2, POU1F1, FIBP, FAT4, TEF, RFPL3, FEN1, TUBA4A, VCPIP1, PER2, SRCAP, NEK3, GYPA, CEACAM6, SLC35A2, BTC, PRDM1, KMT5B, NIPBL, DPEP2, ZW10, OTC,
CYSLTR1, TRDN, TPI1, BIN1, SLC52A1, TCHH, RAB1B, POLA2, TOX, RAB6A, FASTKD3, HMGB1, CAPN15, PRDM10, SUB1, NF2, YWHAE, MARCHF6, GATA6, TBCC, CYP2E1, DDX11, KCNAB3, SARDH, CHEK1,
C2, SHPK, ABCC1, NMU, CXXC4, GLRB, IL12RB1, LOC284244, DLK2, GARNL3, IGFBP4, GRIN2B, ASS1, UBXN4, NCAPD3, H1-10, GABPB2, TRIP13, RFXAP, MRE11, NUP155, SRSF3, HMGCS1, FGF3, GOLPH3L,
CLEC4E, TUBA1B, ASIC1, MRPL16, CDR1, COQ8B, DYRK1B, SF1, ACOT11, CCNE1, ITGAE, TSPAN13, ELAVL2, FSD1, FRMD1, EBP, DAPP1, TNNI1, CACNA1A, CBX5, RASSF9, AKAP6, BRCA2, SFPQ, BCS1L,
HDHD5, PUS3, MYH3, UBOX5, MS4A4A, RTN1, TUBA1C, CYC1, HHLA2, ITPA, SLC29A1, TOP3B, PLCB3, BID, TULP2, SLC25A11, NTRK2
